RNU5B-1 (Homo sapiens): relations recorded in curated interaction databases

RNU5B-1 interacts with ILF3 (BioGRID) [PMID 22751105].